Set: PMC9552079-Table7.xlsx-DMvsSEGA DGIdb DEGs Down-Gene
Species: Homo sapiens
Database: Enrichr library Rummagene signatures
Study: PMC9552079
Set type: gene sets mined from supplementary tables of open-access papers
Resource: https://rummagene.com/

Labelled down (158):
ACVR2B, ADAM10, ADD1, ADORA1, AGT, AKT3, ALCAM, ANO2, APLN, ARID1A, ASXL1, ATXN1L, BAZ2B, BCL6, BCR, BRAF, BRSK2, CA14, CA5B, CACNA1A, CACNA1C, CACNG4, CADM2, CAMK1D, CAMK2B,
CBS, CD22, CDC42BPA, CDH23, CDK17, CDK19, CDK6, CERKL, CHKA, CHURC1-FNTB, COL11A1, COXFA4L2, CPT1B, CRHR1, CRTC1, DGAT1, DLG4, DNMT1, DPYSL2, DRD4, DSCAM, ERBB4, FAM177A1, FARP2, FGFR2,
FGFR3, FNTB, FOLH1, FOLH1B, FOXO1, GABBR1, GABRA2, GRIA2, GRIA4, GRIK1, GRIN2B, GRIN2C, GRM1, GRM3, GRM5, GUCY1A2, HAMP, HCN1, HDAC4, HDAC5, HIPK2, HPN, IDH2, IGF1R, INSR,
KAT2B, KCNH3, KCNJ10, KCNJ2, KCNJ9, KCNN1, KCNQ2, KDM4C, KDM6A, KMT2C, KMT2E, LINC02210-CRHR1, LOXL2, LRP1B, LRP2, MAFK, MAP2K1, MAP2K4, MAP3K10, MAPK8, MAPT, MDM4, MGA, MINK1, MSH6,
MYCN, MYT1L, NBEA, NCAM1, NF1, NOS1AP, NOTCH1, NOTCH3, NOTCH4, NPTX2, NRG2, PDE10A, PDE2A, PDE4B, PDE6B, PDE7A, PICK1, PIM1, PLD1, PLEKHA6, PMP22, PNP, PPP1R1B, PRKCA, PRKCZ,
PRKG2, PROX1, PTCH1, PTK2, PTMA, PTPRD, PZP, RASGRP3, RORA, RPS6KA2, RPS6KA5, RYR3, S100B, SIK2, SLC29A2, SLC2A1, SLIT1, SNAP25, SSTR2, STMN1, SULT1A1, SULT1A2, SULT1A3, SULT1A4, TAOK1,
TET2, TGFA, TGM2, THRB, TJP1, TK1, TRPC1, UGCG
